# ErbB2 ErbB3 signaling events

Organism: Mus musculus
Source: NCI-Nature Pathway Interaction Database, Enrichment Map gene sets
Note: members projected from human orthologs

Genes (40):
- Akt1 (Akt serine/threonine kinase 1)
- Bad (BCL2-associated agonist of cell death)
- Chrna1 (cholinergic receptor nicotinic alpha 1 subunit)
- Chrne (cholinergic receptor, nicotinic, epsilon polypeptide)
- Dock7 (dedicator of cytokinesis 7)
- Erbb2 (erb-b2 receptor tyrosine kinase 2)
- Erbb3 (erb-b2 receptor tyrosine kinase 3)
- Fos (Fos proto-oncogene, AP-1 transcription factor subunit)
- Grb2 (growth factor receptor bound protein 2)
- Hras (Hras proto-oncogene, GTPase)
- Jak2 (Janus kinase 2)
- Jun (Jun proto-oncogene, AP-1 transcription factor subunit)
- Kras (Kras proto-oncogene, GTPase)
- Map2k1 (mitogen-activated protein kinase kinase 1)
- Map2k2 (mitogen-activated protein kinase kinase 2)
- Mapk1 (mitogen-activated protein kinase 1)
- Mapk10 (mitogen-activated protein kinase 10)
- Mapk3 (mitogen-activated protein kinase 3)
- Mapk8 (mitogen-activated protein kinase 8)
- Mapk9 (mitogen-activated protein kinase 9)
- Mtor (mechanistic target of rapamycin kinase)
- Nf2 (neurofibromin 2)
- Nfatc4 (nuclear factor of activated T cells, cytoplasmic, calcineurin dependent 4)
- Nras (Nras proto-oncogene, GTPase)
- Nrg1 (neuregulin 1)
- Nrg2 (neuregulin 2)
- Pik3ca (phosphatidylinositol-4,5-bisphosphate 3-kinase catalytic subunit alpha)
- Pik3cb (phosphatidylinositol-4,5-bisphosphate 3-kinase catalytic subunit beta)
- Pik3r1 (phosphoinositide-3-kinase regulatory subunit 1)
- Ppp3cb (protein phosphatase 3, catalytic subunit, beta isoform)
- Prkaca (protein kinase, cAMP dependent, catalytic, alpha)
- Ptpn11 (protein tyrosine phosphatase, non-receptor type 11)
- Rac1 (Rac family small GTPase 1)
- Raf1 (Raf1 proto-oncogene, serine/threonine kinase)
- Rnf41 (ring finger protein 41)
- Shc1 (src homology 2 domain-containing transforming protein C1)
- Sos1 (SOS Ras/Rac guanine nucleotide exchange factor 1)
- Src (src proto-oncogene, non-receptor tyrosine kinase)
- Stat3 (signal transducer and activator of transcription 3)
- Usp8 (ubiquitin specific peptidase 8)
